mitochondrial calcium ion transmembrane transport
Xenopus tropicalis, Gene Ontology annotations

The process in which a calcium ion (Ca2+) is transported across a mitochondrial membrane, into or out of the mitochondrion.

Identifier: GO:0006851
Synonyms: mitochondrial calcium transport
Parent terms: is a calcium ion transmembrane transport
Child terms with annotated genes: calcium import into the mitochondrion (7); calcium export from the mitochondrion (2)
Aspect: biological process
Evidence codes: IBA biological aspect of ancestor; IEA electronic annotation; ISS sequence or structural similarity

Genes annotated directly (8):
- letm1 (leucine zipper-EF-hand containing transmembrane protein 1): acts upstream of or within, ISS | involved in, IBA
- letm2 (leucine zipper and EF-hand containing transmembrane protein 2): involved in, IBA
- mcu (mitochondrial calcium uniporter): acts upstream of or within, ISS
- mcur1 (mitochondrial calcium uniporter regulator 1): acts upstream of or within, ISS
- micu1 (mitochondrial calcium uptake 1): acts upstream of or within, IEA; ISS
- micu2 (mitochondrial calcium uptake 2): acts upstream of or within, IEA
- micu3 (mitochondrial calcium uptake family member 3): acts upstream of or within, IEA
- smdt1 (single-pass membrane protein with aspartate-rich tail 1): acts upstream of or within, ISS

Further genes annotated to more specific terms (2):
- ghitm (growth hormone inducible transmembrane protein)
- mcub (mitochondrial calcium uniporter dominant negative beta subunit)
